Relations of Homo sapiens EIF3G in curated interaction databases, through Pathway Commons

EIF3G interacts with ABCE1 (BioGRID) [PMID 35271311]; ACD (IntAct/BioGRID) [PMID 21044950]; ACE2 (BioGRID) [PMID 36057605]; AHCY (IntAct) [PMID 28877994]; AHSA1 (BioGRID) [PMID 26693507]; AIFM1 (IntAct/BioGRID/HPRD) [PMID 17094969]; ANGEL1 (BioGRID) [PMID 24981860]; ANKRD28 (BioGRID) [PMID 35831314]; ANP32E (BioGRID) [PMID 35831314]; APP (BioGRID) [PMID 21832049]; ARF6 (IntAct) [PMID 17353931]; ASCC3 (BioGRID) [PMID 35271311]; ATG13 (BioGRID) [PMID 35271311]; ATXN2 (BioGRID) [PMID 35271311]; BAP1 (BioGRID) [PMID 35446349]; BICD2 (BioGRID) [PMID 28718761]; BMI1 (IntAct/BioGRID) [PMID 34316702]; BRCA1 (BioGRID) [PMID 26831064]; BRD4 (BioGRID) [PMID 32416067]; CAPN11 (IntAct/BioGRID) [PMID 30021884]; CAPN2 (BioGRID) [PMID 35831314]; CAPRIN1 (BioGRID) [PMID 35271311]; CAPZB (BioGRID) [PMID 35271311]; CCNF (BioGRID) [PMID 36114006]; CD74 (IntAct/BioGRID) [PMID 30833792].
EIF3G interacts with CD81 (BioGRID) [PMID 23463506]; CDC5L (IntAct) [PMID 20467437]; CERKL (IntAct/BioGRID) [PMID 28514442, 33961781]; CFTR (IntAct) [PMID 36012204]; CHD3 (BioGRID) [PMID 28977666]; CIC (BioGRID) [PMID 29844126]; CMTR1 (BioGRID) [PMID 30320910]; COPS5 (BioGRID) [PMID 31950832]; CSNK2A1 (BioGRID) [PMID 36736316]; CSNK2A2 (BioGRID) [PMID 36736316]; CSNK2A3 (BioGRID) [PMID 36736316]; CTCF (BioGRID) [PMID 35271311]; CTTN (IntAct) [PMID 28877994]; CUL3 (IntAct/BioGRID) [PMID 21145461]; CYLD (BioGRID) [PMID 27591049]; DDRGK1 (BioGRID) [PMID 32807901]; DDX3X (IntAct/BioGRID) [PMID 18628297, 35831314]; DDX6 (BioGRID) [PMID 35271311]; DDX60 (IntAct/BioGRID) [PMID 30833792]; DHX57 (BioGRID) [PMID 35271311]; DHX9 (BioGRID) [PMID 35831314]; DLD (IntAct/BioGRID) [PMID 29128334]; DNAJC2 (BioGRID) [PMID 35271311]; DRG1 (BioGRID) [PMID 35271311]; DUX4 (BioGRID) [PMID 26816005].
EIF3G interacts with DYNC1I2 (BioGRID) [PMID 22863883]; DYRK2 (BioGRID) [PMID 36736316]; EEF1G (BioGRID) [PMID 35831314]; EFTUD2 (BioGRID) [PMID 28515276]; EIF1 (BioGRID) [PMID 26344197]; EIF1B (IntAct/BioGRID) [PMID 17353931, 26344197]; EIF2D (BioGRID) [PMID 35271311]; EIF2S1 (BioGRID) [PMID 35271311]; EIF2S2 (BioGRID) [PMID 35271311]; EIF2S3 (BioGRID) [PMID 35271311]; EIF3A (IntAct/DIP/BioGRID/HPRD) [PMID 9341143, 9822659, 14519125, 18599441, 22939629, 24396066 and 7 more]; EIF3B (IntAct/DIP/BioGRID/HPRD) [PMID 9822659, 14519125, 14688252, 18599441, 18628297, 22863883 and 11 more]; EIF3C (IntAct/DIP/BioGRID/HPRD) [PMID 9822659, 14519125, 16189514, 18599441, 22939629, 24396066 and 7 more]; EIF3CL (BioGRID) [PMID 26344197, 35271311]; EIF3D (IntAct/DIP/BioGRID/HPRD) [PMID 9822659, 14519125, 18599441, 22190034, 22939629, 24981860 and 5 more]; EIF3E (IntAct/DIP/BioGRID/HPRD) [PMID 9822659, 14519125, 17403899, 18599441, 22939629, 24981860 and 7 more]; EIF3F (IntAct/DIP/BioGRID/HPRD) [PMID 9822659, 14519125, 18599441, 19615732, 22939629, 24981860 and 7 more]; EIF3H (IntAct/DIP/BioGRID/HPRD) [PMID 9822659, 14519125, 18599441, 19615732, 22939629, 24981860 and 7 more]; EIF3I (IntAct/DIP/BioGRID/HPRD) [PMID 9822659, 14519125, 17094969, 18599441, 22863883, 22939629 and 8 more]; EIF3J (IntAct/DIP/BioGRID/HPRD) [PMID 9822659, 14519125, 14688252, 18599441, 35271311, 35831314]; EIF3K (IntAct/DIP/BioGRID/HPRD) [PMID 14519125, 18599441, 22939629, 24981860, 26344197, 33961781 and 2 more]; EIF3L (IntAct/DIP/BioGRID) [PMID 18599441, 22939629, 24981860, 26186194, 26344197, 28514442 and 3 more]; EIF3M (IntAct/DIP/BioGRID) [PMID 17403899, 18599441, 22939629, 24981860, 26186194, 28514442 and 3 more]; EIF4A1 (BioGRID) [PMID 29395067, 33961781, 35271311]; EIF4A2 (BioGRID) [PMID 24981860, 29395067, 35271311].
EIF3G interacts with EIF4B (BioGRID) [PMID 29228324, 35271311]; EIF4E (IntAct/BioGRID) [PMID 24981860, 35271311]; EIF4EBP1 (BioGRID) [PMID 24981860]; EIF4EBP2 (BioGRID) [PMID 24981860]; EIF4ENIF1 (BioGRID) [PMID 24981860]; EIF4G1 (BioGRID) [PMID 17322308, 24248602, 24981860]; EIF4G3 (BioGRID) [PMID 24981860]; EIF5 (BioGRID/HPRD) [PMID 9973622, 26344197, 35271311]; EMC9 (BioGRID) [PMID 35271311]; ENY2 (BioGRID) [PMID 35271311]; EP300 (BioGRID) [PMID 30110629, 33742100]; EPB41 (BioGRID/HPRD) [PMID 10887144]; ERI1 (BioGRID) [PMID 35271311]; ESR1 (IntAct/BioGRID) [PMID 31527615]; ESR2 (BioGRID) [PMID 29509190]; EZH2 (BioGRID) [PMID 27634302]; FADS1 (BioGRID) [PMID 35271311]; FAM9B (IntAct/BioGRID) [PMID 25416956]; FNDC3A (BioGRID) [PMID 32963011]; FZR1 (BioGRID) [PMID 33306668]; G3BP1 (BioGRID) [PMID 26777405, 35271311]; G3BP2 (BioGRID) [PMID 35271311]; GADD45G (IntAct/BioGRID) [PMID 21900206]; GOLGA2 (IntAct/BioGRID) [PMID 25416956]; GSPT1 (BioGRID) [PMID 35271311].
EIF3G interacts with HERC2 (IntAct/BioGRID) [PMID 25476789, 29426014, 30279242]; HEXIM1 (BioGRID) [PMID 29845934]; HSPA1A (BioGRID) [PMID 32687490]; HSPA1B (BioGRID) [PMID 32687490]; HSPA7 (BioGRID) [PMID 32687490]; HTR1A (BioGRID) [PMID 35199941]; HTT (IntAct/BioGRID) [PMID 25959826, 32814053]; ICAM1 (BioGRID) [PMID 23463506]; IGSF8 (BioGRID) [PMID 23463506]; ITFG1 (BioGRID) [PMID 25437307]; KIF14 (BioGRID) [PMID 31586073]; KLF15 (IntAct/BioGRID) [PMID 35140242]; KLF16 (IntAct/BioGRID) [PMID 35140242]; KLF8 (IntAct/BioGRID) [PMID 35140242]; KTN1 (BioGRID) [PMID 35271311]; LARP7 (BioGRID) [PMID 29845934]; LMNA (BioGRID) [PMID 24623722]; LRRK2 (IntAct) [PMID 31046837]; LSM12 (BioGRID) [PMID 35271311]; MAPT (IntAct) [PMID 26269332, 35063084]; MEOX2 (BioGRID) [PMID 32296183]; METAP2 (BioGRID) [PMID 35271311]; METTL3 (BioGRID) [PMID 30232453]; MIF4GD (IntAct/BioGRID) [PMID 23804756, 32296183]; MPHOSPH6 (BIND/IntAct/HPRD) [PMID 15231747].
EIF3G interacts with MSI2 (BioGRID) [PMID 26344197]; MTHFD1 (BioGRID) [PMID 26344197]; MYC (BioGRID) [PMID 35013218]; MYCN (BioGRID) [PMID 35013218]; NAA40 (BioGRID) [PMID 33916271]; NAPA (IntAct) [PMID 28877994]; NAPG (IntAct) [PMID 28877994]; NCAPH (BioGRID) [PMID 35271311]; NCL (BioGRID) [PMID 22863883]; NFE2L2 (BioGRID) [PMID 32911434]; NFX1 (BioGRID) [PMID 31059266]; NPM1 (BioGRID) [PMID 23402259]; NR2C2 (BioGRID) [PMID 30463901]; NREP (BioGRID) [PMID 25336651]; NTRK1 (BioGRID) [PMID 25921289]; NUFIP2 (BioGRID) [PMID 35271311]; ODF2 (IntAct) [PMID 35709258]; OGT (BioGRID) [PMID 32994395]; PAIP1 (IntAct/BioGRID) [PMID 24396066]; PALS2 (BioGRID/HPRD) [PMID 15231747]; PAN2 (BioGRID) [PMID 23398456]; PCBP1 (BioGRID) [PMID 35102251]; PDCD4 (BioGRID) [PMID 35271311]; PDZD8 (BioGRID) [PMID 35271311]; PELO (IntAct/BioGRID) [PMID 20406461].
EIF3G interacts with PEX14 (BioGRID) [PMID 35271311]; PHGDH (IntAct) [PMID 28877994]; PIH1D1 (BioGRID) [PMID 28515276]; PIN1 (IntAct/BioGRID) [PMID 21900206]; PKN2 (IntAct/BioGRID) [PMID 21900206]; PLEKHA4 (BioGRID) [PMID 31091453]; PLEKHA7 (IntAct) [PMID 28877994]; PLEKHG7 (IntAct/BioGRID) [PMID 32203420]; PML (BioGRID) [PMID 34795231]; POT1 (IntAct/BioGRID) [PMID 21044950]; PRKAG1 (IntAct/BioGRID) [PMID 21516116]; PRKN (BioGRID) [PMID 35256949, 35509820, 35987950]; PRNP (BioGRID) [PMID 36543142]; PRRC2A (BioGRID) [PMID 35271311]; PRRC2B (BioGRID) [PMID 33961781, 35271311]; PRRC2C (BioGRID) [PMID 35271311]; PSPC1 (BioGRID) [PMID 35271311]; RAB11A (BioGRID) [PMID 37232246]; RAB25 (BioGRID) [PMID 37232246]; RAB5A (IntAct/BioGRID) [PMID 31980649]; RACK1 (BioGRID) [PMID 35271311]; RAF1 (IntAct) [PMID 37045861]; RARA (BioGRID) [PMID 23402259]; RBM39 (BioGRID) [PMID 28302793]; RBM42 (BioGRID) [PMID 35271311].
EIF3G interacts with RBM8A (BioGRID) [PMID 35271311]; RC3H2 (BioGRID) [PMID 30209976]; RECQL4 (BioGRID) [PMID 29229926]; RIGI (BioGRID) [PMID 32513696]; RPL10 (IntAct/BioGRID) [PMID 26496610]; RPL14 (BioGRID) [PMID 35271311]; RPL22 (BioGRID) [PMID 35271311]; RPL30 (BioGRID) [PMID 35271311]; RPL32 (BioGRID) [PMID 35271311]; RPL4 (BioGRID) [PMID 35271311]; RPL5 (BioGRID) [PMID 35271311]; RPN1 (IntAct) [PMID 28877994]; RPRD1B (IntAct) [PMID 28877994]; RPS11 (BioGRID) [PMID 35271311]; RPS13 (BioGRID) [PMID 35271311]; RPS15 (BioGRID) [PMID 35271311]; RPS16 (BioGRID) [PMID 35271311]; RPS18 (BioGRID) [PMID 35271311]; RPS2 (BioGRID) [PMID 35271311]; RPS20 (BioGRID) [PMID 34079125]; RPS23 (BioGRID) [PMID 35271311]; RPS26 (BioGRID) [PMID 35271311]; RPS3 (BioGRID) [PMID 35271311]; RPS4X (BioGRID) [PMID 35271311]; RPS5 (BioGRID) [PMID 35271311].
EIF3G interacts with RPS7 (BioGRID) [PMID 35271311]; RPS8 (BioGRID) [PMID 35271311]; RPSA (IntAct) [PMID 28877994]; RRBP1 (IntAct) [PMID 28877994]; RSPRY1 (IntAct) [PMID 28877994]; RTN4 (BioGRID) [PMID 35831314]; RUNX1 (BioGRID) [PMID 28533407]; RUVBL2 (BioGRID) [PMID 35831314]; SAFB (IntAct) [PMID 28877994]; SDC4 (IntAct) [PMID 28877994]; SEC13 (IntAct) [PMID 28877994]; SEC23A (IntAct) [PMID 28877994]; SEC23B (IntAct) [PMID 28877994]; SEC24C (IntAct) [PMID 28877994]; SEH1L (IntAct) [PMID 28877994]; SEMA7A (IntAct) [PMID 28877994]; SEPHS1 (IntAct) [PMID 28877994]; SEPTIN2 (IntAct) [PMID 28877994]; SEPTIN7 (IntAct) [PMID 28877994]; SERPINH1 (IntAct) [PMID 28877994]; SET (IntAct) [PMID 28877994]; SETD1A (IntAct) [PMID 28877994]; SF1 (IntAct) [PMID 28877994]; SFN (BioGRID) [PMID 17361185]; SFPQ (IntAct) [PMID 28877994].
EIF3G interacts with SGF29 (IntAct) [PMID 28877994]; SGTA (IntAct) [PMID 28877994]; SH3GL1 (IntAct) [PMID 28877994]; SH3KBP1 (IntAct) [PMID 28877994]; SHKBP1 (IntAct) [PMID 28877994]; SIPA1L3 (IntAct) [PMID 28877994]; SLBP (IntAct) [PMID 28877994]; SMN1 (IntAct/BioGRID) [PMID 21900206, 28877994]; SMN2 (IntAct/BioGRID) [PMID 21900206, 28877994]; SMTN (IntAct) [PMID 28877994]; SNAI1 (BioGRID) [PMID 29331416]; SNCA (IntAct/BioGRID) [PMID 21900206]; SNRNP70 (IntAct) [PMID 28877994]; SNW1 (IntAct) [PMID 20467437, 28877994]; SNX9 (IntAct) [PMID 28877994]; SORBS1 (IntAct) [PMID 28877994]; SORBS2 (IntAct) [PMID 28877994]; SPINT1 (IntAct) [PMID 28877994]; SPTAN1 (IntAct) [PMID 28877994]; SPTBN1 (IntAct) [PMID 28877994]; SQSTM1 (IntAct) [PMID 28877994]; SRC (IntAct) [PMID 28877994]; SRP19 (BioGRID) [PMID 35271311]; SRP68 (BioGRID) [PMID 35271311]; SRP72 (BioGRID) [PMID 35271311].
EIF3G interacts with SRP9 (BioGRID) [PMID 35271311]; SRRM2 (IntAct) [PMID 28877994]; SRRT (IntAct) [PMID 28877994]; SRSF3 (BioGRID) [PMID 27381497]; SSR1 (IntAct) [PMID 28877994]; STIP1 (BioGRID) [PMID 33239621]; STOML2 (IntAct) [PMID 28877994]; STON2 (IntAct) [PMID 28877994]; SWSAP1 (IntAct) [PMID 31665741]; TENT5C (BioGRID) [PMID 32963011]; TIPARP (BioGRID) [PMID 35439318]; TK1 (IntAct/BioGRID) [PMID 21900206]; TP53 (BioGRID) [PMID 29653964]; TPT1 (IntAct) [PMID 27607350]; TRIM14 (BioGRID) [PMID 29053956]; TRIM67 (BioGRID) [PMID 36215168]; TRIP4 (BioGRID) [PMID 35271311]; TXN (BioGRID) [PMID 35831314]; UBE2M (BioGRID) [PMID 28581483]; UBE2O (BioGRID) [PMID 36273042]; UBQLN2 (BioGRID) [PMID 30442662]; UFL1 (BioGRID) [PMID 32807901]; USP10 (BioGRID) [PMID 35271311]; USP3 (IntAct/BioGRID) [PMID 19615732]; UVRAG (IntAct) [PMID 20562859].
EIF3G interacts with VIRMA (BioGRID) [PMID 29507755]; WWP2 (BioGRID) [PMID 31048545]; ZC3H18 (BioGRID) [PMID 29298432]; ZFP36L2 (BioGRID) [PMID 29449217]; ZNF598 (BioGRID) [PMID 28685749]; ZRANB1 (BioGRID) [PMID 35944360].
EIF3G is in a complex with EIF3A (IntAct/CORUM) [PMID 14519125, 14681455, 14688252, 16920360, 17322308]; EIF3B (IntAct/CORUM) [PMID 14519125, 14681455, 14688252, 16920360, 17322308]; EIF3C (IntAct/CORUM) [PMID 14519125, 14681455, 14688252, 16920360, 17322308]; EIF3D (IntAct/CORUM) [PMID 14519125, 14681455, 16920360, 17322308]; EIF3E (IntAct/CORUM) [PMID 14519125, 14681455, 16920360, 17322308]; EIF3F (IntAct/CORUM) [PMID 14519125, 14681455, 16920360, 17322308]; EIF3H (IntAct/CORUM) [PMID 14519125, 14681455, 16920360, 17322308]; EIF3I (IntAct/CORUM) [PMID 14519125, 14681455, 14688252, 16920360, 17322308]; EIF3J (IntAct/CORUM) [PMID 14519125, 14681455, 14688252, 16920360, 17322308]; EIF3K (IntAct/CORUM) [PMID 14519125, 14681455, 16920360, 17322308]; EIF3L (IntAct/CORUM) [PMID 14519125, 14681455, 16920360, 17322308]; EIF3M (IntAct/CORUM) [PMID 14681455, 16920360, 17322308].